Gene list: col4a2
Organism: Homo sapiens
Source: Harmonizome dataset GeneRIF Biological Term Annotations
Set type: biological term
Association: gene-biological term associations from literature-supported statements describing functions of genes
Measurement: association by literature curation
collagen, type IV, alpha 2. This gene encodes one of the six subunits of type IV collagen, the major structural component of basement membranes. The C-terminal portion of the protein, known as canstatin, is an inhibitor of angiogenesis and tumor growth. Like the other members of the type IV collagen gene family, this gene is organized in a head-to-head conformation with another type IV collagen gene so that each gene pair shares a common promoter. [provided by RefSeq, Jul 2008] (NCBI Entrez Gene Database, 1284)

Genes (5):
IRS1, MIR29A, COL4A2, COL6A3, COL4A1
